Gene list: GOBP_MESONEPHRIC_TUBULE_MORPHOGENESIS
Species: Homo sapiens
Database: MSigDB 2026.2.Hs, GO biological process
Description: mesonephric tubule morphogenesis
Exact source: GO:0072171

Members (44):
AGTR2, GATA3, SOX8, HOXB7, HS3ST3A1, TCF21, OSR1, KIF26B, MAGED1, HS3ST3B1, CITED1, LGR4, AGT, TACSTD2, FOXD1, HOXA11, NOG, PAX2, BMP4, SIX4, SIX2, BMP2, FGF2, MYC, GREM1,
FGF1, SHH, SIX1, WNT11, TMEM59L, SOX9, TGFB1, WT1, HOXD11, PKD2, LHX1, NPNT, PAX8, GPC3, GDNF, VEGFA, SALL1, HES1, SMO
